frontonasal dysplasia 2
Xenopus laevis, Alliance of Genome Resources disease annotations

A frontonasal dysplasia that has material basis in homozygous mutation in the ALX4 gene on chromosome 11p11.

Identifier: DOID:0081046
Synonyms: FND2; FRONTONASAL DYSPLASIA WITH ALOPECIA AND GENITAL ANOMALY
Parent terms: is a autosomal recessive disease; is a frontonasal dysplasia; is a cryptorchidism; is a craniosynostosis; is a Hypertelorism; is a alopecia
Evidence codes: IEA electronic annotation

Associated genes (2):
- alx4.L (ALX homeobox 4 L homeolog): implicated via orthology, IEA based on ALX4 (Hsa)
- alx4.S (ALX homeobox 4 S homeolog): implicated via orthology, IEA based on ALX4 (Hsa)
